Organism: Candida albicans SC5314
Source: Gene Ontology annotations
Aspect: molecular function
Evidence codes: IDA direct assay; IEA electronic annotation

Genes annotated directly (4):
- BNI1 (formin): enables, IDA PMID:18923418
- BNR1 (Bnr1p): enables, IDA PMID:18923418
- IQG1 (Iqg1p): enables, IDA PMID:18923418
- SLA1: enables, IEA

Further genes annotated to more specific terms (72):
CAALFM_C111250WA ARC18 WAL1 HSK3 TPM2 CAALFM_C700830CA CAALFM_C503370CA SAC6 CAALFM_CR01070WA KIP1 CAALFM_C201730WA KAR3 CAALFM_C305120CA DAD4 DAD1 CAALFM_C206770WA CAALFM_C307770CA CAALFM_CR04830CA SPC19 SPC98 CAALFM_CR04650WA DNM1 DAM1 COF1 ABP1
DAD2 SPC97 CAALFM_C102100WA CAALFM_C503670CA CAALFM_C401950WA SRO77 ASK1 SRV2 DAD3 NUM11 SLA2 MYO2 MYO1 STU2 CAALFM_C301070CA ARP2 ARP3 ARC40 CAALFM_C204850CA CAALFM_C700140CA PFY1 ARC19 ARC35 CAALFM_CR03520CA KIP4
CAALFM_C406160WA BNI4 MGM1 ARC15 CAALFM_C600660CA MYO5 SSU81 ABP2 RAT1 KIP3 CAALFM_CR01180WA CRN1 KEM1 SPC34 CAALFM_C107360WA CAALFM_C109300CA CAALFM_C204410WA ASE1 VPS16 VPS1 DUO1 KIP2

GO term: cytoskeletal protein binding
Binding to a protein component of a cytoskeleton (actin, microtubule, or intermediate filament cytoskeleton).
Identifier: GO:0008092
Parent terms: is a protein binding
Child terms with annotated genes: actin binding (35); tubulin binding (36); myosin binding (4)
